# GOBP_NUCLEAR_EXPORT

Organism: Mus musculus
Source: MSigDB 2026.2.Mm, GO biological process

nuclear export

Members (176):
Thoc2l, Ncbp2, Xpo4, Nup62, Wnk1, Eif6, Sfn, Akap8l, Thoc5, Thoc2, Ddx39b, Nrde2, Ptpn11, Eif4enif1, Rita1, Bud23, Peg12, Mettl3, Xpot, Nup88, Alyreffm3, Pabpn1, Lsg1, 1700017N19Rik, 1700009N14Rik,
Rbm10, Ltv1, Emd, Ube2i, Stradb, Nxf2, Xpo7, Nxf7, Ddx25, Nxf3, Ipo13, Hnrnpa1, Rae1, Bard1, Hdac3, Akap13, Rasl2-9, Thoc3, Park7, Gsk3b, Magoh, Hspa9, Anp32b, Setd2, Txn1,
Nmd3, Hnrnpa2b1, Ran, Wipf1, Ssb, Rbm33, Ifi27, Nup85, Fam76b, Sarnp, Alyref, Nup153, Ranbp3l, Ankle1, Alkbh5, Nsun2, Nxt1, Ahcyl1, Smurf1, Alyreffm1, Casc3, Zc3h11a, Ptpn14, Ranbp3, Csprs,
Eny2, Mettl14, Egr2, Lzts2, Rangap1, Ywhae, Chp1, Chtop, Fyttd1, Cdk5, Fmr1, Nxf1, Rbm8a, Nutf2, Tpr, Ddx19a, Cchcr1, Nup62cl, Gle1, Xpo5, Sdad1, Chchd4, Ranbp17, Eif4e, Xpo6,
Cse1l, Pom121l2, Nup214, Nup188, Srsf3, Frat1, Uhmk1, Iws1, Bag3, Prkaca, Thoc1, Alyref2, Ranbp2, Thoc6, Ppm1a, Nup155, Tnpo3, Pcid2, Magohb, Dhx9, Sirt7, Frat2, Xpo1, Nop9, Ddx39a,
Rbm15b, Camk4, Desi1, Nxt2, Sem1, Poldip3, Ythdc1, Pom121, Nup133, Nup98, Prpf4b, Prkd1, Ncbp3, Sp100, Eif4a3, Khdrbs1, Hhex, Eif4a3l1, Cdkn2a, Nup93, Npm1, Nup42, Atxn1, Ncbp1, Sirt6,
Strada, Rps15, Mcm3ap, Camk1, Rbm22, Malt1, Ctdspl2, Mdm2, Pkd1, Calr, Ranbp1, Tgfb1, Thoc7, Riok2, Phax, Cpsf6, Gas6, Nemf, Mllt6, Nup160, Nup107, Cdkn1b, Eif4a3l2, Adar, Alyreffm10,
Rapgef3

Exact source: GO:0051168
